# ZNF830 (zinc finger protein 830)

Organism: Homo sapiens
Source: ChEA3 tissue library, prostate
Content: genes co-expressed with the factor in samples of this tissue

Co-expressed genes (300):
COIL, CCDC59, MED31, SDAD1, BAG5, RBMX2, DRG1, SNW1, CDADC1, NUCLEOLIN, RIOK1, CTCF, DNAJC25, SMC3, ENOX2, MFAP1, ORMDL2, NR2C2AP, FAHD1, TIMM8B, METAP2, EAPP, PSMD7, UQCC6, SLC25A17,
RPF2, LYAR, NKAPD1, MBD4, TIMM22, TOPORS, RPP38, ZNF689, PUS3, CRK, BRAP, SRP72, TENT4B, DDX52, SURF2, RPS26, MRPS11, CCDC25, TXNL1, SUPT4H1, BAZ1A, NDUFA6, MED19, STAG3L4, NSA2,
SNRNP48, ANAPC7, DDX46, GRPEL1, TMEM11, MPV17L2, NDUFAF2, TIMM13, MRPS7, LSG1, FASTKD5, GCC1, GTF2F2, TMEM223, DBIL5P, UTP14A, EXOSC9, PSMC5, METTL23, ARPC5L, RPL38, SFXN4, FIBP, CTR9, MIEN1,
NTMT1, KBTBD6, PET117, HOXC9, HDDC2, PRPF4, COPS6, CISD3, ATP5MG, FBXO33, TDG, DMAC1, PEX12, MRGBP, FDX2, ETF1, ZNF600, CCDC34, GEMIN7, ESS2, FIP1L1, RPL13A, NABP2, SRRD, NDUFS6,
ARL14EP, MEA1, GTF2H3, PSMC1, ECE2, DSN1, EME1, PSMC3, TMA16, C17orf67, FRG1FP, TMEM186, RWDD2B, RNF34, NOL7, PRPF40A, ALKBH7, LIPT2, TGS1, HADHA, CCDC174, OR7E14P, POLR3K, FUNDC2, ZC2HC1C,
KICS2, DHRS7B, TRAPPC2L, ABCF1, NLE1, IDH3A, IMP4, CWF19L2, RPL35A, QRSL1, PEX7, SRD5A3, SMDT1, E2F6, RPL36, ZNRD2, DARS1, HMGB1P5, NAA15, TNFRSF10A, TM7SF2, ISY1, MPHOSPH6, ALKBH4, DNAJC21,
WBP4, RNASEH1, PRPF6, LIN7B, GINS2, BCDIN3D, TIMM10, PAICSP1, CTU1, TUFM, BAZ1B, SFMBT1, NSUN5, GPATCH1, RITA1, SLC37A4, CFAP298, CWC27, DNASE2, PA2G4, ELP5, DNAJC1, METRN, MESD, RPA3,
JMJD8, ST13P2, SH2D4A, ING3, UTP3, GTPBP4, EIF2S2, TYW2, ATP5F1E, PGP, ZCRB1, RP11-345J4.5, SLC39A4, TTF1, PSMA4, THOC2, HMGN1P38, C1orf35, HMGXB4, CDYL, FOXP3, COX4I1, GFER, CWC22, UQCC3,
U47924.6, MGMT, GCNA, GGNBP2, EPN3, LACTB, RP11-449H3.3, POLR2L, ZNF771, PPP2R2A, YWHAEP1, THAP7, RARS1, RP11-48B14.1, RP11-542C16.2, RPL12P42, RAMAC, NAIF1, OAZ1, MRPL1, PIN4, NUP88, HMGB1P1, FRG1CP, CCDC137,
SMNDC1, GADD45GIP1, FGFBP3, BRIX1, C14orf119, STK16, SRP19, DNAJB12, DNAJC30, RP11-561B11.2, NIP7, ZNF202, ZSWIM7, LEO1, ABCB7, YBX1P1, PIGM, TERF2IP, MIX23, GCDH, CEP20, HS3ST1, DGCR6, BEX5, ZNF428,
TMEM208, ATF1, RPL13AP3, RPL12P12, HSDL2, RP11-130L8.3, PTGDR2, RPL5P9, RP11-983G14.3, NELFE, DEGS2, POP4, CABP7, SELENOS, MMAB, HMGN2P3, RMND1, NIFK, ACTR8, EIF2S2P4, RPL23AP57, ATP5MJ, SH2D7, RPS8P10, PTMA,
GAGE1, SIL1, PIGX, DALRD3, USP27X, REM2, FTSJ3, AC009950.1, CHMP4C, MRM2, ST13P15, RPP30, RP11-259G18.1, CTD-2192J16.22, PECR, IDE, P2RY11, BLOC1S1, NKPD1, VRK1, RP11-692M12.5, CCDC74BP1, CCDC107, PPCDC, MTDH
